histone deacetylase regulator activity
Gallus gallus, Gene Ontology annotations

Binds to and modulates the activity of histone deacetylase.

Identifier: GO:0035033
Parent terms: is a enzyme regulator activity
Child terms with annotated genes: histone deacetylase inhibitor activity (1)
Aspect: molecular function
Evidence codes: IBA biological aspect of ancestor

Genes annotated directly (1):
- HOPX (HOP homeobox): enables, IBA

Further genes annotated to more specific terms (1):
LOC121110414
